PMC10705325__F13
Homo sapiens, Harmonizome dataset PFOCR Pathway Figure Associations 2024

Study on the Effect of Oleic Acid-Induced Lipogenic Differentiation of Skeletal Muscle Satellite Cells in Yanbian Cattle and Related Mechanisms (Pathway Figure Optical Character Recognition, )

Study: PMC10705325
Link: https://pfocr.wikipathways.org/figures/PMC10705325__F13.html
Set type: pathway
Association: protein-pathway associations extracted from figures in published literature
Measurement: association by literature curation

Genes (7):
- ILK (integrin linked kinase)
- UBC (ubiquitin C)
- PLTP (phospholipid transfer protein)
- UCP1 (uncoupling protein 1)
- LPL (lipoprotein lipase)
- AQP7 (aquaporin 7)
- MMP1 (matrix metallopeptidase 1)
